Organism: Schizosaccharomyces pombe
Source: PomBase single-locus phenotype annotations

Genes whose perturbation gives this phenotype (24):
- cdc3 (profilin): cdc3-124 (amino_acid_mutation, Not assayed or wild type, microscopy) PMID:12456722; cdc3-124 (amino_acid_mutation, Not assayed or wild type, microscopy) PMID:11694585
- spa2 (GTPase-activating protein): spa2(1-305) (partial_amino_acid_deletion, Not assayed or wild type, microscopy) PMID:40931936; spa2-R58A,R59A (amino_acid_mutation, Not assayed or wild type, microscopy) PMID:40931936
- dma1 (mitotic spindle checkpoint ubiquitin ligase Dma1): dma1-R64A (amino_acid_mutation, Not assayed or wild type, microscopy) PMID:12479804; dma1deltaFHA (partial_amino_acid_deletion, Not assayed or wild type, microscopy) PMID:12479804; dma1-H88A (amino_acid_mutation, Not assayed or wild type, microscopy) PMID:12479804
- myo52 (myosin type V): myo52-1320-1516 (partial_amino_acid_deletion, Not assayed or wild type, microscopy) PMID:16421926
- cdc15 (F-BAR domain protein Cdc15): cdc15-140 (unknown, Not assayed or wild type, microscopy) PMID:24127216; cdc15-140 (unknown, Not assayed or wild type, microscopy) PMID:30044717; cdc15-140 (unknown, Not assayed or wild type, microscopy) PMID:20826805; 1 more
- cdc12 (cytokinetic formin Cdc12): cdc12-112 (amino_acid_mutation, Not assayed or wild type, microscopy) PMID:11694585
- sid2 (serine/threonine protein kinase (NDR family) Sid2): sid2-250 (amino_acid_mutation, Not assayed or wild type, microscopy) PMID:37039135; sid2-250 (amino_acid_mutation, Not assayed or wild type, microscopy) PMID:12456722; sid2-250 (amino_acid_mutation, Not assayed or wild type, microscopy) PMID:20826805; 1 more
- rng10 (protein Rng10): rng10(951-1038) (partial_amino_acid_deletion, Not assayed or wild type, microscopy) PMID:30840879; rng10(201-750) (partial_amino_acid_deletion, Not assayed or wild type, microscopy) PMID:27385337; rng10(1-200) (partial_amino_acid_deletion, Not assayed or wild type, microscopy) PMID:30840879; 2 more
- scd2 (Cdc42 GTPase complex scaffold subunit Scd2): scd2delta (deletion, microscopy) PMID:31719163
- art1 (arrestin-related substrate adaptor for RhoGEF, Art1): art1(1-286) (partial_amino_acid_deletion, Not assayed or wild type, microscopy) PMID:25473118; art1deltaC(1-428) (partial_amino_acid_deletion, Not assayed or wild type, microscopy) PMID:25473118
- cdc16 (two-component GAP Cdc16): cdc16-116 (amino_acid_mutation, Not assayed or wild type, microscopy) PMID:16325501
- gef1 (RhoGEF for Cdc42 (Gef1)): gef1delta (deletion, microscopy) PMID:31719163
- orb6 (serine/threonine protein kinase Orb6): orb6-25 (unknown, Not assayed or wild type, microscopy) PMID:12456722
- cdc7 (serine/threonine protein kinase SIN pathway Cdc7): cdc7-24 (unknown, Not assayed or wild type, microscopy) PMID:12456722; cdc7-24 (unknown, Not assayed or wild type, microscopy) PMID:20826805
- its3 (1-phosphatidylinositol-4-phosphate 5-kinase): its3-1 (amino_acid_mutation, Not assayed or wild type, microscopy) PMID:30044717
- rgf3 (RhoGEF for Rho1, Rgf3): lad1-1 (amino_acid_mutation, Not assayed or wild type, microscopy) PMID:16291723
- sid1 (PAK-like GC kinase Sid1): sid1-239 (amino_acid_mutation, Not assayed or wild type, microscopy) PMID:20826805; sid1-125 (amino_acid_mutation, Not assayed or wild type, microscopy) PMID:16325501
- rng2 (IQ motif containing GTPase activating protein): rng2+ (wild_type, Overexpression, microscopy) PMID:9635188
- cdc8 (tropomyosin): cdc8-110 (amino_acid_mutation, Not assayed or wild type, microscopy) PMID:12456722; cdc8-110 (amino_acid_mutation, Not assayed or wild type, microscopy) PMID:11694585
- myo2 (myosin II heavy chain myo2): myo2-E1 (amino_acid_mutation, Not assayed or wild type, microscopy) PMID:10852821
- rga7 (Rho-type GTPase-activating protein Rga7): rga7(1-320)-PIP2+core (amino_acid_deletion_and_mutation, Knockdown, microscopy) PMID:30840879; rga7(1-320)-PIP2+core+tips (amino_acid_deletion_and_mutation, Knockdown, microscopy) PMID:30840879
- cdc4 (myosin II light chain cdc4): cdc4-8 (amino_acid_mutation, Not assayed or wild type, microscopy) PMID:11694585
- imp2 (F-BAR domain protein Imp2): imp2-W644S,1-320 (amino_acid_deletion_and_mutation, Not assayed or wild type, microscopy) PMID:26776521
- rga2 (putative Rho-type GTPase-activating protein Rga2): rga2deltaN1-344 (partial_amino_acid_deletion, Not assayed or wild type, microscopy) PMID:18793338; rga2deltaPH (partial_amino_acid_deletion, Not assayed or wild type, microscopy) PMID:18793338

Phenotype: abolished protein localization to cell division site
A cell phenotype observed in the vegetative growth phase of the life cycle in which the localization of a protein to the site of cell division is abolished.
Identifier: FYPO:0001880
Synonyms: abolished protein localisation to cell division site; abolished protein localization to cell division site during vegetative growth; protein localization to cell division site abolished
Parent terms: is a abnormal protein localization to cell division site
